Organism: Homo sapiens
Source: Enrichr library Rummagene transcription factors
Set type: gene sets mined from supplementary tables of open-access papers
Resource: https://rummagene.com/

Genes (22):
AKR1C1, AKR1C2, SULT1A2, HSD17B14, HSD3B2, SULT1E1, HSD17B2, AKR1C3, HSD17B8, HSD17B3, SRD5A2, HSD17B1, SULT1A4, SRD5A3, SRD5A1, HSD3B1, SULT1A3, AKR1C4, CYP19A1, HSD17B7, HSD17B12, SULT1A1

Gene set: PMC5795896-iovs-59-01-25 s02.xlsx-PARIS results-POAG ZNF746
Study: PMC5795896
